Organism: Macaca mulatta
Source: Gene Ontology annotations
Aspect: molecular function
Evidence codes: IBA biological aspect of ancestor; IEA electronic annotation

Genes annotated directly (1):
- NAGLU (N-acetyl-alpha-glucosaminidase): enables, IBA; IEA

GO term: alpha-N-acetylglucosaminidase activity
Catalysis of the hydrolysis of terminal non-reducing N-acetyl-D-glucosamine residues in N-acetyl-alpha-D-glucosaminides.
Identifier: GO:0004561
Parent terms: is a hexosaminidase activity
